Organism: Mus musculus
Source: TFLink, small- and large-scale evidence (part 1 of 2)

Targets (3942):
Sec11c, Odf2, Dbndd2, Zfp932, Mtmr6, Zfp697, Tubgcp5, Trpm5, Nsun6, Ino80c, Pnkd, Nrxn2, Bfar, Socs4, Arhgef6, Ca9, Rabl2, Prkar1a, Slc4a1, Top1mt, Rbbp9, Hmg20b, Spata33, Abl2, Pdlim3,
Mlxip, Surf6, Nudcd1, Nsmce2, Naip2, Lrrc27, Plekhb1, Terb1, Stk10, Pold2, Ifitm2, Sprn, Ywhaq, Efnb2, Ipo7, Syt3, Eno4, Kdm4c, Sik2, Ocel1, Ywhaz, Ahdc1, Gramd2a, Arhgap6, Map2k6,
Krtap5-2, Plec, Ece2, Samd5, Fryl, Crabp2, Boc, Cox16, Xxylt1, Dnajb2, Sdccag8, Mzt2, Neurod1, Mtmr4, Nr1d1, Txlna, Brip1, Rara, Leo1, Ift57, Il1rap, Irf2, Ankrd6, Kcnk16, Pcbd2,
Rims1, Mpc2, Usp21, Bpnt1, Adamtsl4, Ccdc162, Mertk, Pcolce2, Slc19a1, H2ac11, Trp53bp1, Pitpnc1, Rpl13a, Phlda2, Fbxw9, Gk, Acsl1, Gnb1, Lrrc45, Ndc1, Tmem229b, Limk1, Cct2, Tspan12, Gpd1l,
Akap13, Raly, Fasn, Pkia, Ypel5, Zmynd12, Mmaa, Perp, Fgd4, Eef1akmt3, B3gnt8, Mapk6, Nrbp1, Eif5, Zfp426, Tmem270, Amigo1, Cant1, Iscu, Sec31a, Akt2, Zfp142, Ikzf2, Mettl21a, Zfp580,
Reg1, Tap1, Rps6ka4, Zfp24, Trim7, Lox, Churc1, Cmtm6, Chrdl2, Zbtb38, Hyi, Ell2, Oxnad1, Rsu1, Wdr7, Fth1, Slc7a2, Slc4a1ap, Gpbp1, Cxcl13, Ehd1, Lysmd3, Camk2a, Coasy, Rab26,
Mtmr2, Gm10447, Lhx1, Nagpa, Socs7, Sec14l2, Copz1, Pemt, Mfsd11, Rtkn2, Tle3, Cdk2, Ckap5, Trpc4, Mical1, Inppl1, Cfl2, Crip1, Prune1, Mindy1, Steap3, Acad12, Gne, Zbp1, Iqgap2,
Gm20390, Cbx2, Cdkal1, Stat3, Klhl15, Tpst1, Insig2, Tshr, Abcf3, Ugt1a6a, Rrp9, Crot, Them7, Pdzd4, Grk4, Cntnap3, Tns1, 2310057M21Rik, Rhoc, Eef1d, Agrp, Rcor2, Capza1, Rsph14, Smarcd1,
Sertad4, Tgm2, Metap1, Bbs9, Tnpo1, Bmp2k, Med22, Il15ra, Uba6, Paqr4, Mettl2, Moap1, Cd82, Gnb2, Slc25a11, Unc50, Rprd1b, Tsc1, Slc6a4, Adck1, Atp6v1f, Rprm, Nlgn2, Zrsr2-ps1, Zfp235,
Myo9a, Mix23, Prkag3, Ldah, Dnal4, Denr, Pex5, Rbp4, Rbm33, Entrep3, Mmp15, Inava, Wdfy3, Or1d2, Mcc, 1810062G17Rik, Fhl3, Angptl4, Enkd1, Calm1, Recql4, Bag2, Lrrc73, Gfpt1, Cd320,
Fbrsl1, Syne4, Tlcd1, Rpl7a, Chmp4b, Polh, Smurf1, Xrcc2, Gm10722, Thsd7a, Rarb, Wipi1, Dnpep, Utp11, Trav3-1, Epb41l4a, Smc3, Atxn7l1, Aldh3b1, Krtap10-25, Suclg1, Tuba1b, Ift56, Mtap, H4c1,
Glul, Pitx3, Arhgap18, Psmg1, Adprhl1, Cbx6, Tmem234, Zfp617, Caap1, Yaf2, Osbpl5, Psen1, Atp13a4, Tmem70, Timp3, Sprtn, Ppp1r7, Irf6, Cpap, Arrdc1, Smim22, Cyp2r1, Dnaaf11, Tmem87b, Fbxl12,
Slc1a3, Tmem216, Nxt2, Pacsin3, Rchy1, Rab5b, Tmtc1, Chchd5, Mpv17l2, Isyna1, Carhsp1, Zfp619, Itprid2, Selenok, Rap1a, Gusb, Gga3, Tent5b, Ccnd3, Nek11, Mettl24, Fhl4, Mfap1a, Cyb561, 5730522E02Rik,
Zdhhc17, Cldn10, Acad11, Cep41, Sco2, Aass, Zdhhc23, Tmem129, Zfp296, Igf1, Gabarapl1, Ppfia3, Lrrfip1, Tpra1, Palld, F8, H1f0, Tmem79, Mastl, St3gal2, Hspa5, Rffl, Gramd1a, Foxred2, R3hdm4,
Cacna2d2, Mboat1, Tbx6, Septin11, Kirrel2, Sqle, Cecr2, Mynn, Fhod1, Zfp51, Zfp846, Tgfbr2, Ccr9, Cpt2, Hes6, Prdx5, Comp, Ttll12, Ifi27l2b, Cpn1, Plxna4, Hectd3, Mrpl37, Rhob, Fblim1,
Ehmt2, Paxx, Rap2a, Mon1b, Uhrf1, Krtap5-20, Zfp820, Tmcc1, Rab4a, Cast, Mast4, Rbm6, Dusp22, Epn3, Kat8, Hamp2, Gpaa1, Aasdhppt, A930004D18Rik, Pkn3, Gnmt, Lamtor3, Xpr1, Alg2, Srpra,
Mpz, Micu2, Entr1, Abcb6, Ephb3, Sesn2, Stbd1, Vmn1r53, Parp9, 1700067P10Rik, Ppp1r12b, Zfp316, Erich6, Dis3l, Gdpd3, Dhrs13, Lrba, Lix1l, Bsn, Tmem127, Unk, Nudt14, Mapk14, Emc1, Erich1,
Abhd13, Psmf1, Hivep3, 2310022A10Rik, Ripor2, Tars1, Tbc1d14, Sack1b, Fign, Nfkbid, Zfp111, Ttc14, Snx17, Dlg3, Psmd13, Vopp1, Card10, Clip1, Desi2, Def8, Elof1, Pnliprp1, Setd1a, Wrnip1, Slc9a5,
Pex6, Bin1, Atpaf2, Slc75a1, Spty2d1, Arrdc3, Disp2, Rps14, Slc11a2, Bhlhe41, Mrpl30, Pdia3, Wnt2b, Unc79, Rhod, Bbc3, Acacb, Fgf21, Scyl3, Aldh16a1, Fat1, Rab1a, Fmn1, Mmp2, Nrg4,
Tmem25, Lars2, Pdgfa, Hpn, Ptges, Usp18, Pkd1l2, Slc13a2, Cdc34, Abca8b, Snx1, Hnrnph1, Hspbp1, Mpzl3, Sapcd2, Trak2, Chchd7, Mfng, Tmem150a, Snapc4, Esrra, Vps28, Lrrc14, Sys1, Oxct1,
Cemip2, Slc15a4, Mettl28, Trmu, Rasal3, Klf7, Sumo3, Tbc1d10a, Nqo1, Smim10l1, Ewsr1, Slc68a2, Polr3f, Soat1, Kctd6, Phactr1, Kpnb1, Shprh, Rpl37, Nfix, Khdrbs1, Ankrd1, Fbxo36, Pabpn1, Ube3a,
Dazap1, Tarbp2, Cilk1, Helb, Cwc15, Xbp1, Bltp3a, Klhdc8a, Zfand2b, Pde8a, Rcn1, Tmem86a, Kdg4, Cbfa2t3, Tango2, B4galt7, P3h2, Sirt2, Rnf31, Cdr2, Pon2, Herc3, Tdrd5, Rab7b, Plekha6,
Schip1, Coro1a, Orc6, Brap, Serpinb1a, Utp6, Rcbtb1, Ep400, Adgrb1, Abcc6, Adamts5, Parp11, Akap5, Aars2, Prdx2, D5Ertd579e, Kif19a, Kctd15, Pdia5, Zfp746, Phc2, Supt16, Hectd4, Bcl2, Mboat7,
Vgll4, Ocln, Gm29394, Pot1a, Mrtfb, Fkbp3, Pde4d, Tfap4, Col6a5, Usp4, Lrif1, Arfip2, Psmd12, Fxyd1, Uba5, Mon2, Psmd5, Lzts1, Flna, Ubfd1, Ubxn6, Ap3s2, Prss53, Fermt2, Gtpbp2,
Asic5, Arhgap8, Lins1, Actrt3, Lingo1, Edf1, Hyal2, Ank3, LTO1, Mt1, Bcl7b, Dram1, Ahsa1, Naa60, B2m, Dpcd, Pcmt1, Rnf11, Cep44, Lmo7, Plpp4, Pcbp4, Nt5dc1, Tfe3, Tle6,
Mllt11, Tsc22d2, B4galt6, Rfx7, Fam78a, Ncoa4, Klhl17, Fam114a1, Polk, Fancd2, Inpp1, Shank1, Atg4c, Lhfpl5, Spry4, Dio1, Txndc5, Tmem119, Kat6a, Lrrcc1, Twsg1, Snrpb2, Ttc7, Mapt, Ccdc30,
Cdc42ep5, Vma22, Bphl, Trim62, Afdn, Orc2, Rabgap1, Uck2, Pold1, Gm37240, Tmem266, H2ac4, Clns1a, Cenpe, Kdm4d, Sytl1, Wdtc1, Slc29a1, Rhoj, Fntb, Adm2, Pxn, Triobp, Rcn2, Mustn1,
Lat, Aldh2, Rpl27, Washc1, Sgms1, Rfxap, Akap9, Dna2, Lamb3, Zfp277, Adamts9, Ptpdc1, Popdc2, Tnfsf13, Ca7, Pkp4, Ncbp2as2, Nt5c2, Ubr4, Abtb2, Zfp692, Hsf2bp, Trim23, Gtf2h1, Commd7,
Nhlrc1, Mt3, Creb3l3, Phospho2, Syt7, Rnf149, Dennd4b, Klhl3, Tiparp, Tmem64, Arhgap21, Pds5b, Rpl23a, Napa, Ppp1r3d, Mblac2, Csnk2a2, Slc52a3, Nmrk1, Gkap1, Esd, Tepsin, Slc2a3, Noct, Zbtb16,
Plekhg5, Gstm5, Rundc3a, N4bp2, Coxfa4l3, Stat6, Zbed4, Gabrb1, Clec2l, Tcn2, Asnsd1, Sgf29, Tsen34, Zfp292, Htra1, Lrrc8d, Nalcn, Tef, Cmtm7, Ppip5k2, Npr1, Ica1, Tmbim4, Trav3-3, Ezh2,
Prrc2b, Zfpm1, Rnf44, Tle5, Eef1akmt4, Ttll7, Bcl7c, Trpa1, Map2, Tsen54, Rnf167, Adora1, Tor1aip2, Osbpl8, Rsl24d1, Gm15446, Trub2, Fbxo31, Smyd5, Vps39, Gorasp2, Gamt, Prr13, Zfp740, Sh3bgrl3,
Sack1g, Ptges3l, Tnik, Krtcap2, Lztr1, Tpmt, Thap12, Chpf2, Iqcb1, Pank1, Inafm1, Surf1, Mnat1, Lamtor4, Pdf, Cxxc1, Dus2, Cd44, Mospd3, L3hypdh, Dcaf6, Ndufb2, Fut8, Synpo2, Rbm14,
Oxr1, Dcbld2, Mettl22, Plagl2, Fkbp11, Pdzrn3, Dok2, Pdzd2, Ctdspl2, Bcl9l, Tdh, Robo2, Fbxl20, Cnppd1, Snap23, Ubn2, Tff2, Tspan5, Trpm4, Rnf25, Lrrn1, Cnp, Cyp7b1, Mdm2, Efna3,
Rps6kb1, Setd2, Coq8b, Xylt2, Per2, Eif2d, Ndufs3, Cltb, Smad6, Tead2, Arl10, Apba1, Kdm2b, Wasf1, Dusp28, Ifrd1, Elf2, Ppm1h, Gfus, Lima1, Clk4, Syn1, Kank2, Fam120a, Taldo1,
Cbarp, Ampd2, Ncdn, Syt1, Syne3, Snx32, Smarce1, Zmynd10, Eif3i, Errfi1, Adamts17, Cbs, Usp51, G430095P16Rik, Glyr1, Mtmr7, Ccnb1, Rrp1b, Scaf1, Kbtbd4, Mgst3, Arhgap32, Klf11, Hnf1b, Exph5,
Rnasek, Ecsit, Dph7, Ttll13, Tmem140, Dctn6, Parg, Ramp1, Tmem38b, Zfp646, Nipal1, Prkag2, Garin5a, Igkv6-25, Ptprk, Rgs12, Aste1, Rab17, Inka1, Frs2, Spata2, Wwtr1, Fggy, Caskin2, Ap2s1,
Septin9, Hagh, Agpat3, Ift20, Furin, Ptch1, Cdiptos, Adh4, Ap1g2, Spg7, Aph1c, Wtap, Klhl11, Mettl26, Faim, Acsl3, Tmem123, Acot2, Vwf, Nkain4, Gm14180, Pcsk6, Slx9, Nr3c2, Ntaq1,
Rheb, Erg28, Mrpl15, Zkscan16, Snx8, C2, Plxna2, C1galt1, Pm20d1, Adcy10, Evi2a, Vcf1, C2cd4b, Fgf22, Als2cl, Trib3, Htr3a, Krtap10-29, Frmd6, Rapgef3, Gm9945, Tmtc4, Mfap3l, Top6bl, Utp14a,
Irak1, Nt5m, Zfp407, Tox2, Fstl3, Fam180a, Fads6, Pdgfra, Fbxo41, Ppp2r2d, Nudt12, Khk, Rbm15, Heatr1, Arl14ep, Rorc, Wdr72, H3c2, Foxp2, Gadd45g, Armc6, Ssx2ip, Usp22, Heatr6, Ctps1,
Gm12258, Vdac1, Auts2, Aifm2, Cenpx, Gm9925, Hoxa7, Gsto2, Adcy9, Fbxl19, Cep162, Cdc25a, Psmd4, Peds1, Map3k8, Eif4g1, Rab5c, Carmil3, Dpysl2, Wdr76, Pkd1, Pdhx, Tmem232, Tes, Polr2l,
Carns1, Lsm14b, Stpg1, Atp10d, Skil, Papolg, Mfsd2a, Tmem120b, Atxn2, Dnase2a, Wdr37, Ctsc, Trmt61a, Podn, Fbxo28, Macroh2a1, Fry, Ablim1, Casz1, Tnk1, Ssr1, Slc39a6, Ints12, Phlda1, Sumo2,
Plgrkt, Noxo1, Srcap, Traf3ip2, Matn4, Cacna1c, Vps35, Aldh3a1, Brsk2, Rbm38, Nradd, Cdkl5, Eif4a2, Slc25a47, Zswim5, Cacul1, Stt3a, Spo11, Fam227a, Glipr2, Zfp114, Lin54, Nr4a1, Filip1, Vps16,
Actn2, Gm14190, Mrps14, Dus1l, Nkx2-2, Rhoa, Atf7, Narf, Lca5, Lratd1, Als2, Ccdc17, Abcb4, Mgat4b, Kdelr2, Trpt1, Slc13a4, Appl2, Slc49a4, Nova1, Spg11, Sspn, Rab8a, Cks2, Iffo1,
Hkdc1, Ost4, Flcn, Parp12, Ift122, Ttll5, Slc7a5, Avpi1, Zfp882, Skp2, Vps51, Washc4, Gm38303, Atp5f1d, Fcgbp, Arrb2, Pgk1, Csrnp2, Pptc7, Tle1, Gsdmd, Arhgap23, Ssr3, Oasl1, Mrgbp,
Arsg, Ankrd22, Cuedc1, Tulp4, Ankrd35, Slc38a12, Bcam, Wdr62, Zfp367, Sstr2, Elk4, Arhgef18, Stx8, R3hdm1, Harbi1, Pcif1, Cish, Trappc13, Dhrs3, Slc1a6, Lyrm7, Lpar1, Snhg11, Dmtf1, Zcchc24,
Zic5, Adk, Idh3a, Stxbp5l, Zc3h12c, Flt3l, Alkbh1, Ift46, Adamts10, Lpl, Polm, Hlx, Slc6a9, Gadd45a, Prss16, Rgs19, Scnn1g, Pate2, Sntg2, Foxn2, Klhl23, Rab4b, Krt4, Mavs, Dclre1c,
Nt5c3, Ints14, Pknox1, Prdm15, Cert1, Abcb1b, Ptpn18, Phyhip, Tmie, Cracr2a, Zfp219, Ppa1, Fam221b, Cited1, Tcf4, Taf11, Arid5a, Pcdh1, Sdhc, Ccnh, Pdgfrl, Kdm4a, Tspan3, Ap1s1, Smarca1,
Slc9a7, Kctd1, Gphr, Sirt1, Vti1a, Smim8, Pola2, Ect2, Rictor, Atg7, Hspa1b, Acbd3, Snrpb, Setx, Irak3, Pelo, Prr15l, Jph1, Pofut1, Polr2j, Rdh10, Cfl1, Btbd19, Pisd, Azi2,
Fas, Mrps23, Rfxank, Mrps31, Dnm1, Plk2, Apc, Prpf18, Sec16b, Jarid2, Mcub, Josd1, Tmed6, Myd88, Galntl5, Nacc2, Poc1a, Obsl1, Efs, Sec31b, Slc30a7, Trim37, Carnmt1, Aff1, Neil1,
Arhgef26, Taf3, Vars1, Sumf1, Usp15, Pabpc4, Rap1gap, Kcnn1, Efcab9, Tubb4b, Ppp1r18, Selenot, Lfng, Trmt112, Rnf114, Ubap2, Klhdc3, Fam184a, Igsf3, Stx12, Il17rb, St7l, Sun3, Dnajc10, Alkal1,
Sema6d, Zfp612, Pnrc2, Plxnb1, Map3k12, Clec2d, Map1lc3b, Bnc2, Zfp65, Kcnj3, Ckap2, Gtf2ird1, Tkfc, Ralgps1, Kazald1, Grm6, Mprip, Zfyve16, Dhx16, Palm, Prss23, Filip1l, Relch, Pik3cd, Eif2b4,
Ephx1, Phf14, Naa30, Pias3, Lrp1, Gdpd1, Mst1r, Decr1, Pde8b, Acaa1a, Hscb, Pradc1, Mcm8, Nr5a2, P4hb, Polr1c, Cdh23, Eps8l1, Tmem38a, Yjefn3, Cidea, Nipal3, Trappc2l, Ogfod2, Txnl4a,
Adgrl2, Cbfa2t2, Zfp41, Nfx1, Abhd2, Pigf, Spred2, Slc6a21, Rab6a, Rbpjl, Sinhcaf, Fbxl6, Pald1, Slc25a10, Chkb, Gpalpp1, Atp6v1d, Sypl2, Adpgk, Rmp64, Trappc14, Rmdn3, Six5, Prrg1, Nat10,
Tspan1, Focad, Kdelr1, Xpo5, Mxd1, Ift22, Evi2b, Dcaf15, Ppp1r3c, Gar1, Ticam2, Ltv1, Lyn, Sri, Smim30, Ly6e, Lsr, Ramp2, Slc16a3, Vps4a, Elp4, Pidd1, Mmp28, Ciz1, Tmem263,
Alkbh3, Samhd1, Asb10, Zbtb43, Mus81, Rpa1, Rgs2, Mrps18c, Heyl, Sertad2, Gramd4, Megf8, Bloc1s2, Rpa3, H6pd, Man1c1, Trim46, Fastkd1, Cmtm1, Chrm3, Trim2, Slc16a7, Ttyh1, Col7a1, Zfp28,
Chst3, Castor2, Ccdc40, Sugt1, Eprs1, Atmin, Coro6, Gpr143, Cyp8b1, Plaat3, Thap7, Cyp3a13, Bace1, Xpo4, Micos10, Pik3r5, Pdp1, Camk2d, Ciapin1, Rad51b, Celf3, Pcf11, Nbea, Nudt19, Spata3,
Zhx3, Timm44, Nsg2, Dnajc15, Ctnna1, Lrig3, Chd9, Tbx21, Epha7, Ankrd16, Gpr85, Dgat2, Triap1, P2ry2, Tmem184a, Neu1, Cckar, Stx7, Mamstr, Usp35, Dlat, Pex11g, Zfp758, Cep95, Crybb1,
Chil5, Mylk, Gm20441, Gnat1, Rab3il1, Oscp1, Cd55b, Trim16, Bnip3l, Msc, Psme3ip1, Wnt9a, Ninj2, Rab11fip2, Tubgcp3, Skp1, Ssc4d, Kansl1, Smox, Tlnrd1, Cdca2, Arhgap26, Spcs3, Dclre1a, Sgo1,
Arid1a, Slc35b4, Sh3tc1, Pdzk1ip1, Zfp948, Lmln, Dbp, Bahcc1, Slc23a1, Plpp7, Hoxa9, Sart3, Hgfac, Pitpnm1, Nfasc, Marveld1, Nol4l, Fbxo32, Mrfap1, Mob4, Kdm4b, Cd2ap, Apip, Nck1, Fnbp1,
Kremen2, Fam167a, Lrrc74b, Nob1, Kiaa1522, Srsf11, Kptn, Micall2, Mgat4a, Uqcc3, Nsun4, Ninj1, Nckap1, Tsku, Cops7a, Slc39a1, Mrnip, Wwp1, Trav3-4, Prpf3, Siah2, Dcaf5, Lmbrd1, Nfkbiz, Zfp703,
Zcchc3, Igsf11, Coq9, Fam221a, Nfkb1, Cfap97d1, Usp39, Ddx54, Psph, Fam111a, Rassf5, Hapln4, Rbm4b, Ubap2l, Mlh3, Pcgf1, Serpinb9, Zbtb35, Mettl13, Crtac1, Ttc27, Zfp54, Fgf1, Fabp3, Zfp148,
Csnk2b, Cd55, Prxl2a, Mrpl11, Ube4b, Rapgef1, Meaf6, Cdyl, Slc8b1, Safb2, Atad2b, Mrrf, Mrm1, Stradb, Mapda, Pcyox1, Lmf2, Huwe1, Neurl4, Cspp1, Ilkap, Mcm10, Ggnbp1, Mrpl40, H2ac7,
Paxip1, Gfra1, Methig1, Cep170, Ap2a1, Atg16l2, Pik3c2g, Tpm2, Me3, Egr2, Zfp101, Mrgpre, Rassf1, Dapk3, Fzd4, Nup85, BC049762, Trim39, Acat1, Kctd12, Mrps12, Acot11, Grid1, Acss3, Ess2,
Lin28a, Tmem45a, Mettl18, Tmem214, Gale, Gm49486, Cpped1, Fa2h, Abcg8, Rbm18, Cct5, Vipas39, Lpin1, Cdk2ap1, Fundc2, Nanos1, 4930404H24Rik, Anapc4, Garre1, Hnrnpdl, Trappc2, Slc16a11, Exosc8, Pitpnm2, Ddit4,
Snrpc, Blvra, Rasl12, Tph2, Tsfm, Cct7, Lcmt2, Srrm2, Cd164l2, Uri1, Ccdc57, Stx11, Plekhf2, Trnp1, Gm2a, Dpy19l3, Sdhb, Qdpr, Abhd17c, Tcf24, Ppp1r16b, Ppat, Otop3, Glb1, Cp,
Npcd, Tmeff1, Fndc3c1, Zcchc7, Myo10, Smyd2, Rasef, Mydgf, Mgme1, Tmem59, Slc41a1, Elovl1, Lsp1, Galk2, Dhrs1, Glmp, Smap2, Myo18a, Yipf6, Scube2, Pcyox1l, Cse1l, Stxbp2, Gtpbp4, Thra,
Epb41l1, Tmem40, Styxl1, Acadsb, Wdhd1, Herpud1, Rpl26, L3mbtl1, Lrrc4c, Lrfn4, Ift43, Magohb, Mnd1, Igfbp4, Polr3g, Kcnab3, Acads, Sypl1, Bcl10, Tmem80, Extl1, Atp1b3, Pi4kb, Dtx3l, Gapdh,
Rpe, 2610021A01Rik, Tbc1d5, Cnn3, Anxa2, Rnf26, Tnc, Cenpa, Coro1c, Clcf1, Plcl1, Lrp12, Srxn1, St3gal6, Ufc1, Mcph1, Casd1, Hira, Atpsckmt, Zbtb48, Idi1, Nkain2, Ltbr, Macf1, Zswim7,
Drc4, Plod1, Fgfr3, Pgs1, Pdcd10, Vps26c, Grp, Mapk4, Pcdh9, Trim32, Pitrm1, Spata13, Ik, Rer1, Fchsd1, Galk1, Urod, Mutyh, Bpnt2, Dlk2, Ipo9, Nherf2, Neurl1a, Dusp6, BC016579,
Cbln3, Inpp4b, Eef2k, Rpp25, Stk32b, Cracr2b, Zfp354a, Epb41l5, Kmt2b, Tuba8, Trappc10, Chchd1, Derl2, Lmcd1, Chek2, Cfap61, Alg14, Ubqln4, Anapc10, Arfgap3, Dynlt1, Ndufc2, Cdk18, Wdr43, Rccd1,
Nfe2l2, Smim7, Zfp280d, Hspbap1, Emp1, Il11ra1, Tram2, Sycp1, Sack1f, Rita1, Washc5, Pla2g6, Lcorl, Tmem101, Gnai2, Nisch, Amigo3, Mov10, Iftap, Mgat2, Kiss1r, Plcb2, Slc35h1, Ung, Smim13,
Mark2, Mmp14, Paqr7, Ubap1l, Smim14, Frmd4a, Rnd2, Mpped2, Inf2, Trappc11, Slc25a51, Cdkl1, Slc12a8, Disp1, Whrn, Riok3, Prickle3, Fn3k, Hspa13, Lrrn4cl, Dcun1d3, Pdp2, Fbxl17, Pigl, Mvk,
Slc14a1, Umad1, Tbl3, Cdc14a, Atp6v1c1, Rfc3, Dll1, Tet2, Prickle4, Slc38a6, Sec14l1, Cmtm4, Fam98a, Lypd6, Stum, Ociad1, Hip1r, Pkhd1l1, Tmem151a, Atf3, Arl1, Ktn1, Syne2, Nuak1, Pbld1,
Srsf5, Nutf2, Eva1b, Arpc4, Nrp1, Anapc5, Mccc2, Asb6, Inpp4a, Farp1, Cerkl, Gstm4, Mettl3, Tor1aip1, Antxr2, Usp28, Nav1, Dhx30, Bpifa1, Egfem1, Copa, Lrrc75b, Unc13b, Ubxn10, Ark2c,
Rpl38, Exo1, Chmp6, Ube2g2, Chic2, Tap2, Anapc7, Lig4, Tns2, Inka2, Pdcl3, Fam161b, Snrpd2, Usp46, Zfp429, Chrnb4, Cdc40, Atp13a3, Snai3, Fbxl16, Poln, Pigz, Syvn1, Clasrp, Smyd3,
H2ac13, Rint1, Ubac2, Abcg2, Gyg1, Pbld2, Ripk1, 1600014C23Rik, Enoph1, Zfp280b, Smim29, Phc3, Fzd5, Arglu1, Gpr39, Ndufb5, Ccl9, Psmb7, Megf11, Zc3h12d, Hsp90ab1, Gls2, Sorbs2, Morn1, Ccl28,
Dph5, Hjurp, Penk, Ctnna3, Gphn, Tbc1d13, Adat2, Cpsf2, Gspt1, Ctrc, Slc25a29, Slc25a35, Iqcc, Tfrc, Utp14b, Olfml2b, Gpcpd1, Arfgap2, Sema4c, Asf1a, Lims1, Abcf1, Uros, Lmbrd2, Gabarapl2,
Hsdl2, Gm21992, Otos, Acad9, Lif, Thg1l, Larp1, Them6, Mitf, Rhof, Marveld3, Tcaf1, Ppara, Rpl32, Arid3a, Emc10, Mrps9, Snrpa, Grtp1, Atp8b2, H2ac23, Plekhm3, Txlnb, Rtl6, Stip1,
Rbm20, Urb1, Liat1, Rbm47, G3bp1, Dnlz, Apoo, Dennd1b, Zbtb20, Tmed2, Tchp, Hsf4, Usp9x, 1700069L16Rik, Iqck, Slc9a8, Mapre2, 9030612E09Rik, Adsl, Atp5f1b, Gpd2, Ankrd9, Cwc25, Asah1, Paics

Transcription factor: Bhlha15 (basic helix-loop-helix family, member a15)
